Organism: Homo sapiens
Source: miEAA, miRPathDB GO Cellular component mature

microRNAs (7):
- hsa-let-7e-5p
- hsa-miR-33b-3p
- hsa-miR-371a-3p
- hsa-miR-371b-3p
- hsa-miR-4721
- hsa-miR-515-3p
- hsa-miR-519e-3p

microRNA set: chromocenter
